# Greenberg dysplasia

Organism: Caenorhabditis elegans
Source: Alliance of Genome Resources disease annotations
Evidence codes: IEA electronic annotation

An inherited metabolic disorder characterized by a defect in cholesterol biosynthesis resulting in fetal hydrops, severe shortening of all long bones with a moth-eaten radiographic appearance, platyspondyly, disorganization of chondroosseous calcification, and ectopic ossification centers that has material basis in homozygous or compound heterozygous mutation in LBR on chromosome 1q42.12.

Associated genes (1):
- dhcr-7 (7-dehydrocholesterol reductase): implicated via orthology, IEA based on LBR (Hsa)

Identifier: DOID:0111588
Synonyms: autosomal recessive lethal chondrodystrophy with congenital hydrops; GRBGD; Greenberg Skeletal Dysplasia; HEM Dysplasia; HEM skeletal dysplasia; hydropic chondrodystrophy and prenatally lethal type
Parent terms: is a autosomal recessive disease; is a calcinosis; is a osteochondrodysplasia; is a inherited metabolic disorder; is a Hydrops Fetalis
